Organism: Homo sapiens
Source: miEAA, NPInter mature

microRNAs (1):
hsa-miR-522-3p

microRNA set: circ0006916
